cerebellum formation
Bos taurus, Gene Ontology annotations

The process that gives rise to the cerebellum. This process pertains to the initial formation of a structure from unspecified parts. The cerebellum is the portion of the brain in the back of the head between the cerebrum and the pons. The cerebellum controls balance for walking and standing, modulates the force and range of movement and is involved in the learning of motor skills.

Identifier: GO:0021588
Parent terms: is a anatomical structure formation involved in morphogenesis; part of hindbrain formation; part of cerebellum morphogenesis
Aspect: biological process
Evidence codes: IEA electronic annotation

Genes annotated directly (1):
- WNT1 (Wnt family member 1): involved in, IEA
